# B cell, Skin, Melanoma

Organism: Homo sapiens
Source: CellMarker 2.0
Tissue: Skin
Condition: Melanoma

Marker genes (11):
- CD19 (CD19 molecule): experiment (PMID 33424867, 34108180, 34407944)
- CD27 (CD27 molecule): experiment (PMID 34001664)
- CD3: experiment (PMID 34108180)
- CD38 (CD38 molecule): experiment (PMID 34001664)
- HLA-DR: experiment (PMID 34407944)
- IGHG1 (immunoglobulin heavy constant gamma 1 (G1m marker)): experiment (PMID 31801909)
- IGHG2 (immunoglobulin heavy constant gamma 2 (G2m marker)): experiment (PMID 31801909)
- JCHAIN (joining chain of multimeric IgA and IgM): experiment (PMID 31801909)
- LAG3 (lymphocyte activating 3): experiment (PMID 34001664)
- MS4A1 (membrane spanning 4-domains A1): reported as CD20; experiment (PMID 32057296, 34407944)
- VCAM1 (vascular cell adhesion molecule 1): experiment (PMID 34001664)

Cell Ontology: CL:0000236
Papers: Discovery of specialized NK cell populations infiltrating human melanoma metastases. JCI insight 2019 (PMID 31801909) | Functional heterogeneity of lymphocytic patterns in primary melanoma dissected through single-cell multiplexing. eLife 2020 (PMID 32057296) | Integrated Analysis of the ETS Family in Melanoma Reveals a Regulatory Role of ETV7 in the Immune Microenvironment. Frontiers in immunology 2021 (PMID 33424867) | Detection of differentially abundant cell subpopulations in scRNA-seq data. Proceedings of the National Academy of Sciences of the United States of America 2021 (PMID 34001664) | Role of Tumor-Infiltrating B Cells in Clinical Outcome of Patients with Melanoma Treated With Dabrafenib Plus Trametinib. Clinical cancer research : an official journal of the American Association for 2021 (PMID 34108180) | Immune checkpoint inhibitors increase T cell immunity during SARS-CoV-2 infection. Science advances 2021 (PMID 34407944)
